# GDP binding

Organism: Candida dubliniensis CD36
Source: Gene Ontology annotations
Aspect: molecular function
Evidence codes: IEA electronic annotation

Binding to GDP, guanosine 5'-diphosphate.

Genes annotated directly: enables, IEA (4):
CD36_06370 RAS1 RHB1 RHO1

Identifier: GO:0019003
Parent terms: is a guanyl ribonucleotide binding; is a anion binding
